Organism: Homo sapiens
Source: Harmonizome dataset HMDB Metabolites of Enzymes
Set type: metabolite
Association: protein-metabolite associations by manual literature curation
Measurement: association by literature curation

Genes (34):
- CEL (carboxyl ester lipase)
- PNPLA4 (patatin like domain 4, phospholipase and triacylglycerol lipase)
- P4HB (prolyl 4-hydroxylase subunit beta)
- LIPE (lipase E, hormone sensitive type)
- PNPLA3 (patatin like domain 3, 1-acylglycerol-3-phosphate O-acyltransferase)
- MTTP (microsomal triglyceride transfer protein)
- APOA1 (apolipoprotein A1)
- MOGAT2 (monoacylglycerol O-acyltransferase 2)
- CD36 (CD36 molecule (CD36 blood group))
- DGAT1 (diacylglycerol O-acyltransferase 1)
- PLB1 (phospholipase B1)
- APOC3 (apolipoprotein C3)
- DGAT2 (diacylglycerol O-acyltransferase 2)
- SLC27A1 (solute carrier family 27 member 1)
- PNLIPRP2 (pancreatic lipase related protein 2 (gene/pseudogene))
- LIPF (lipase F, gastric type)
- MOGAT3 (monoacylglycerol O-acyltransferase 3)
- CPT1B (carnitine palmitoyltransferase 1B)
- LIPG (lipase G, endothelial type)
- APOA4 (apolipoprotein A4)
- CPT1A (carnitine palmitoyltransferase 1A)
- APOA5 (apolipoprotein A5)
- MGLL (monoglyceride lipase)
- LIPC (lipase C, hepatic type)
- LPL (lipoprotein lipase)
- APOB (apolipoprotein B)
- PNLIPRP1 (pancreatic lipase related protein 1)
- APOE (apolipoprotein E)
- CES1 (carboxylesterase 1)
- CETP (cholesteryl ester transfer protein)
- LIPA (lipase A, lysosomal acid type)
- MOGAT1 (monoacylglycerol O-acyltransferase 1)
- PNLIP (pancreatic lipase)
- CPT2 (carnitine palmitoyltransferase 2)

Gene list: TG(18:0/20:3n6/22:1(13Z))
Link: http://www.hmdb.ca/metabolites/HMDB45164
